Organism: Drosophila melanogaster
Source: FlyBase phenotype annotations (phenotypic class, or the anatomical structure affected)

Genes whose perturbation gives this phenotype (1):
- kn (knot): kn<col-3> PMID:10068642; kn<col-2> PMID:10068642; kn<col-1> PMID:10068642

Phenotype: muscle cell of metathoracic dorsal acute muscle 4
Any muscle cell (FBbt:00005074) that is part of some metathoracic dorsal acute muscle 4 (FBbt:00058389).
Identifier: FBbt:00000558
Synonyms: muscle cell of metathoracic dorsal internal oblique muscle 2; T3 DA4 cell; T3 dio2 cell
Parent terms: is a metathoracic dorsal acute muscle cell; part of metathoracic dorsal acute muscle 4
